# cytoplasmic stress granule (GO:0010494)

Organism: Saccharomyces cerevisiae
Source: YeastEnrichr library GO Cellular Component 2018
Set type: genes annotated to a Gene Ontology cellular component

Genes (95):
ARC1, BMH1, CAM1, CBK1, CDC28, CDC33, CLU1, CPA1, CYS4, DBP5, DED1, DHH1, EAP1, ECM32, FAA4, FAP7, FUN12, FUS3, GBP2, GIS2, GUS1, HCR1, HRP1, HSP26, HSP31,
HSP32, KAP123, KOG1, KSP1, LEU1, LSM12, MAP1, MDY2, MET5, MIP6, MKT1, MRN1, NAB6, NGR1, NIP1, NPL3, NRP1, PAB1, PAT1, PBP1, PBP4, PBS2, PES4, PPH21, PRS1,
PRT1, PUB1, RBG1, RIE1, RIO2, RNP1, RPB2, RPG1, RPO21, RPS0A, RPS30A, RQC2, SAM1, SAM2, SBP1, SCD6, SEC53, SES1, SLF1, SLH1, SRO9, SSB2, SSD1, SUI2, SUP35,
SUP45, TEF4, TIF1, TIF11, TIF2, TIF3, TIF34, TIF35, TIF4631, TIF4632, TMA19, TPK3, TYS1, UGP1, VMA2, WHI3, XRN1, YEF3, YHB1, YVH1
